# amniotic fluid

Organism: Homo sapiens
Source: TISSUES (Jensen lab), knowledge channel; confidence from 1 to 5
Aspect: BrendaTissueOBO

Fluid within the amniotic cavity produced by the amnion during the early embryonic period, and later by the lungs and kidneys; at first crystal clear, it later becomes cloudy. It protects the embryo and fetus from injury. The amount at term normally varies from 500 to 1500 mL.

Genes annotated directly: confidence 4, UniProtKB-RC (5):
DLK1, IGFBP1, PAEP, PTGDS, SFTPD

Identifier: BTO:0000068
